cystic kidney disease
Homo sapiens, DISEASES (Jensen lab), knowledge channel; confidence from 1 to 5

A kidney disease that is characterized by the formation of cysts (fluid-filled sacs) in and around the kidney.

Identifier: DOID:2975
Synonyms: cystic kidney; cystic kidney diseases; cystic kidneys; Cystic Renal Disease
Parent terms: is a kidney disease
Child terms with annotated genes: Senior-Loken syndrome (6); polycystic kidney disease (3); nephronophthisis (22)

Genes annotated directly (3):
- PKD2 (polycystin 2, transient receptor potential cation channel): confidence 5, MedlinePlus
- PKHD1 (PKHD1 ciliary IPT domain containing fibrocystin/polyductin): confidence 5, MedlinePlus
- PKD1 (polycystin 1, transient receptor potential channel interacting): confidence 5, MedlinePlus

Further genes annotated to more specific terms (22):
NPHP1 ANKS6 WDR19 IFT54 SLC41A1 SDCCAG8 CEP290 NPHP3 IQCB1 ZNF423 UMOD CEP83 CEP164 INVS GLIS2 DCDC2 XPNPEP3 NPHP4 TTC21B MAPKBP1 NEK8 TMEM67
